Organism: Homo sapiens
Source: ChEA3 tissue library, ovary
Content: genes co-expressed with the factor in samples of this tissue

Co-expressed genes (300):
SETP8, RP11-1217F2.1, OR7A15P, BCRP4, PHB1P18, RP11-63E16.1, RP11-61D1.3, AQP8, SPDYE5, OR2B11, TSSK1A, RP11-666F17.2, AC096582.8, RP11-307N16.7, GIGYF2, RP13-128O4.3, ZNF484, CYP4F60P, CYP4F23P, MS4A2, TRPM5, IFITM4P, SOD3, OR7E38P, CEBPE,
SNORC, GGTLC4P, DDTP1, RP11-392O18.2, TMEM74, CYSRT1, MTND4LP3, MTRNR2L5, AP000350.10, PEX14, UGT2A3P7, AJM1, ZNF526, RP11-1360M22.2, RP11-231C14.6, APOBEC3F, AC007163.1, CTD-3222D19.2, AC004066.2, MTCO3P35, DPYSL5, POPDC2, MTSS2, UBE2CP2, TMEM240,
C17orf107, RP11-216M21.1, ZNF839, RPL17P49, PCDHB8, ATP6V1G1P2, RP11-281P11.1, CRAT, OR13J1, ATP8B1, MAFK, CLIC6, AKAP3, OR7E122P, FXYD6, ASIP, SKAP1, GGTLC5P, TMEM14DP, UQCRHL, KCNIP3, ZBTB45, RP11-197B12.1, ILDR1, SMARCB1,
SMARCD3, RP11-958N24.2, AC079112.1, ZNF276, GDI1, NHLRC3, HAUS5, SLC2A11, FAM110D, RPS12P15, IGSF22, HAPLN3, KB-1269D1.8, MAMDC4, RP11-763B22.11, USP17L3, CCNB1IP1P2, PCDHGA11, KCNK5, ARL10, FGF16, ZNF707, TTLL1, PCNAP4, RASL10A,
AC073387.2, SLC23A1, ZNF530, HSPE1P19, CTD-2302E22.5, PPFIA4, RP11-328C8.2, ZC3H4, PRIMA1, FNTB, RP11-1023L17.1, DIO1, SZT2, BAGE2, SMARCC2, MICAL3, RNF215, COPZ2, TUBBP2, ZNF778, LARP4B, C19orf47, LPO, CDH19, RP11-274B21.1,
VAX1, USP25, LRRC41, AC010412.1, AC022405.1, ARHGAP33, STPG3, RBM12, RP11-144M17.1, STRC, CNOT10, AVIL, PHF1, PARP10, SDC3, GARIN1B, MORF4L1P4, TPI1P1, CCN5, CCDC127, RP11-810K23.6, AMBRA1, PRKCZ, MESP1, ZNF592,
ZNF284, TRGV2, FLT3LG, ADAT2, CHCHD7, JADE3, PAICSP2, TRPM8, LCTL, TIMM29, DOK6, USP36, THOC6, IFIT1P1, F8A2, BNIP3P39, VEGFA, IGLV5-48, RP13-104F24.1, PURA, BCL6, PARP3, BEST1, TMEM114, FLRT1,
ZC3H10, AC010980.2, ELMO1, ITPR3, DCLK2, ATP2B2, BRI3BPP1, RAD54L, RNF20, SAMD12, ATXN7L1, MRGPRG, OR5P3, STK11, AC083855.5, GPR42, RP11-630D6.1, ACD, RP11-514P8.6, SIGLEC12, RP11-807E13.3, MPRIPP1, MAU2, CTD-3148I10.9, RNF7P1,
EIF4ENIF1, RP1-180M12.1, DAB2IP, RP11-420K14.6, EEF1B2P3, CFAP299, SERPINA13P, SLA2, OR2T29, BNIP3P28, CLASP1, STAC2, LL0XNC01-221F2.2, DNAJB8, TUBGCP6, RAD51L3-RFFL, AC109829.2, SLC39A6, RPL23AP7, RP11-420K14.9, FAHD2A, RABEP2, POLI, RP11-872D17.8, ITGA7,
PTPRB, RP11-640B6.1, NPAS1, RP11-550I24.3, RUMY1, SLC16A13, TBC1D22A, RPL31P60, SIPA1L1, CDK5RAP2, SAMM50P1, ARSA, PPP1R12A, BMPR1AP2, PPP1R16A, SLC66A1LP, TRIOBP, WAC, CPNE1, TRANK1, FTMT, NIP7P2, AC073464.4, HINT3, GANC,
CDH8, RIPK1, AHSA2P, OR5BJ1P, RP11-384K6.6, ACACB, GPT2, EP400, NUP214, KNTC1, TNFSF13B, IFT70A, AC011742.3, PPP2R2D, CHST12, RP11-949J7.8, ABCA2, PANK2, TRBV30, ENPP7P5, TDRD6, FAM13B, STAT6, RP11-65J3.6, CCER2,
ZNF609, STAC3, CD101, RP11-386I14.3, AC009237.16, PPP1R1C, PLXNB2, VDAC1P1, GPAA1P2, ARHGEF10, RP11-101E3.5, NPM1P30, EMILIN2, HERC2, CTD-2574D22.6, ADRB2, CDRT4, RRN3P3, POU4F2, MTCO1P6, RPL9P5, TMEM8B, DAPK1, BRPF3, CDC42EP3P1

Transcription factor: ZNF514 (zinc finger protein 514)
